Organism: Homo sapiens
Source: Rat Genome Database disease ontology annotations
Evidence codes: IAGP association of genotype and phenotype

Genes annotated directly (2):
- POLR3A (RNA polymerase III subunit A): IAGP from OMIM; IAGP from ClinVar PMID:16199547; IAGP from ClinVar PMID:17576681; 2 more
- PYCR1 (pyrroline-5-carboxylate reductase 1): IAGP from ClinVar PMID:19648921

Disease: Wiedemann-Rautenstrauch syndrome
A progeroid syndrome that is characterized by intrauterine growth retardation, failure to thrive, short stature, a progeroid appearance, hypotonia, and variable mental impairment and that has material basis in compound heterozygous mutation in the POLR3A gene on chromosome 10q22.
Identifier: DOID:0081333
Synonyms: neonatal progeroid syndrome; neonatal pseudo-hydrocephalic progeroid syndrome; WDRTS; WIEDEMANN-RAUTENSTRAUCH-LIKE PROGEROID SYNDROME
Parent terms: is a autosomal recessive disease; is a progeroid syndrome; is a progeria; is a Fetal Growth Retardation
